# Isovaleryl-Coa Dehydrogenase Deficiency

Organism: Homo sapiens
Source: Harmonizome dataset DisGeNET Gene-Disease Associations
Set type: disease
Association: gene-disease associations curated from genetic association studies
Measurement: genetic association by data aggregation from genome-wide association and other genetic association studies

Genes (20):
MYC, TERF2, MT-CO1, CTHRC1, PLB1, GSK3B, PIK3CA, PTGES, TUBB4A, VEGFA, AGT, PTGS2, YWHAZ, IVD, PLA2G1B, GNA13, TBPL1, PTGS1, LUM, MT-CO2

Link: https://www.disgenet.org/browser/0/1/0/C0268575
